GO term: positive regulation of cytokine production involved in inflammatory response
Species: Mus musculus
Database: Gene Ontology annotations
Description: Any process that activates or increases the frequency, rate or extent of cytokine production involved in inflammatory response.
Identifier: GO:1900017
Parent terms: is a positive regulation of cytokine production; is a regulation of cytokine production involved in inflammatory response
Regulates: positively regulates cytokine production involved in inflammatory response
Aspect: biological process
Evidence codes: IBA biological aspect of ancestor; IDA direct assay; IEA electronic annotation; IGI genetic interaction; IMP mutant phenotype; ISO sequence orthology; ISS sequence or structural similarity

Genes annotated directly (32):
- Ankrd42 (ankyrin repeat domain 42): acts upstream of or within, IMP PMID:20547855
- Appl1 (adaptor protein, phosphotyrosine interaction, PH domain and leucine zipper containing 1): involved in, IMP PMID:25328665
- Card9 (caspase recruitment domain family, member 9): involved in, IMP PMID:25267792
- Cd6 (CD6 antigen): involved in, ISS; IEA; ISO
- Clec7a (C-type lectin domain family 7, member a): involved in, ISO
- Gbp5 (guanylate binding protein 5): involved in, IMP PMID:22461501
- Gpsm3 (G-protein signalling modulator 3 (AGS3-like, C. elegans)): acts upstream of or within, IMP PMID:23280397
- Hif1a (hypoxia inducible factor 1, alpha subunit): involved in, ISS; IEA; ISO
- Il17a (interleukin 17A): acts upstream of or within, IGI with Il17ra PMID:16785495; IGI with Il17rc PMID:16785495; IDA PMID:17982105; ISO | involved in, IEA
- Il17b (interleukin 17B): acts upstream of or within, IDA PMID:17982105
- Il17c (interleukin 17C): acts upstream of or within, IDA PMID:17982105
- Il17d (interleukin 17D): involved in, IEA; ISO
- Il17f (interleukin 17F): acts upstream of or within, IDA PMID:16785495; IGI with Il17ra PMID:16785495; IDA PMID:17982105 | involved in, IEA
- Il17ra (interleukin 17 receptor A): acts upstream of or within, IGI with Il17a PMID:16785495; IGI with Il17f PMID:16785495 | involved in, IDA PMID:33723527; IBA; IEA; ISO
- Il17rb (interleukin 17 receptor B): involved in, IBA
- Il17rc (interleukin 17 receptor C): acts upstream of or within, IGI with Il17a PMID:16785495 | involved in, IBA
- Il17re (interleukin 17 receptor E): involved in, IBA
- Il6 (interleukin 6): involved in, ISO
- Kpna6 (karyopherin subunit alpha 6): acts upstream of or within, IMP (occurs in lung) PMID:28189564
- Mapk9 (mitogen-activated protein kinase 9): involved in, IDA (part of inflammatory response to wounding) PMID:27830702; IEA; ISO
- Mir324 (microRNA 324): acts upstream of or within, IDA (positively regulates cytokine production involved in inflammatory response) PMID:24882011 | involved in, IEA
- Myd88 (myeloid differentiation primary response gene 88): involved in, IMP (occurs in macrophage) PMID:20037584; IEA; ISO
- Nod2 (nucleotide-binding oligomerization domain containing 2): involved in, ISO
- Pla2g3 (phospholipase A2, group III): acts upstream of or within, IMP (occurs in colon; has input Il22) PMID:28947740; IMP (occurs in colon; has input Il1b) PMID:28947740
- Stat3 (signal transducer and activator of transcription 3): acts upstream of or within, ISO | involved in, ISO
- Tarm1 (T cell-interacting, activating receptor on myeloid cells 1): involved in, IDA PMID:26311901
- Ticam1 (TIR domain containing adaptor molecule 1): involved in, IMP (occurs in macrophage) PMID:20037584
- Tlr3 (toll-like receptor 3): acts upstream of or within, ISO | involved in, IDA (part of inflammatory response to wounding) PMID:27830702
- Tlr4 (toll-like receptor 4): involved in, IGI with UniProtKB:Q9Y2C9 (occurs in macrophage) PMID:20037584; IDA PMID:24298024; IEA; ISO
- Tlr6 (toll-like receptor 6): involved in, IGI with UniProtKB:O00206 (occurs in macrophage) PMID:20037584
- Tnf (tumor necrosis factor): acts upstream of, ISO | acts upstream of or within, ISO
- Xbp1 (X-box binding protein 1): involved in, IDA PMID:37558878

Genes annotated directly: acts upstream of or within, ISO (4):
Extl3 Il33 Ptpn6 Reg3a
